Transcription factor: ZBTB11 (zinc finger and BTB domain containing 11)
Species: Homo sapiens
Database: ChEA3 tissue library, heart
Content: genes co-expressed with the factor in samples of this tissue

Co-expressed genes (300):
ANAPC4 TRMT5 VRK1 KCNV1 IQCB1 ZNF385D CENPL AARS2 ZDHHC2 GALNT6 GABRA2 PPP2R1B GCNT4 MTFR2 RP11-321N4.5 HNRNPA3P7 RP11-1109M24.13 EEF1DP4 PDE8B GRAP2 RP11-894J14.5 DAND5 METTL3 KAT8 METTL16
MUC16 PAK6 HOXB4 HMG20A CHML RPAP1 PLEKHA8 SPATS2 PLA2G6 C3orf38 MON2 IFNGR2 C1RL LARP4 CES3 MOB3A SETD1B HIRA SLC30A4 TRIM2 SPINDOC ZNF672 YTHDF2 SHE AP1G2
ADGRE5 ANKS6 EVI5 MAPRE1 ARL1 NFATC4 DEF8 MAP3K11 GTF2I DESI1 SIPA1 YPEL5 UQCC1 TSG101 PELP1 DOCK5 UBXN4 DNAJC5 CLOCK UBA2 PDCD6IP ANPEP MARK3 DYM PRPF31
TCF25 IGF2BP3 DHX33 TMX3 CPNE1 CHFR ROBO1 CUL3 SRSF8 KLF13 PHF3 ZBTB37 SETSIP RC3H2 MAGT1 AFF4 CAPN1 SRSF11 SMARCA5 CLK1 ARHGAP35 CA1 ARIH1 HRC CCT6A
NPM1P25 MAVS NPM1P33 NPIPA1 ATXN2L CKAP4 NGRN LDLR RALY IRS4 TUBB2A E2F4 DDX3X ZMYM2 RBBP7 PRKCSH EIF5B KDM5B GNL3 IFRD1 KPNB1 SEC11A GADD45B NOP56 PARP1
NDUFAB1 SEPTIN11 EIF2S3 SOX4 SFXN2 NAE1 TAF1D LMNA UBAP2 NCOA4 UGP2 TUBB1 NUCKS1 FASN VCPIP1 APOB PRRC2B ZNF654 PUS10 LTN1 USP45 SLC10A7 EEA1 ANKAR CSNK1G3
SLC12A2 RASA2 HCFC2 ZNF782 MIER1 ZNF451 FRRS1 TRAPPC8 SEC61A1 IKZF2 DCLRE1C MAP3K2 WDR36 B3GALNT2 ZNF510 STRN3 FNIP1 MAP4K3 RUFY2 RAPGEF6 CHM WASHC4 MSH3 RSBN1 MKLN1
ZNF461 MTPN TAF2 PHB2 EHMT1 BLTP3B GRID2 EDEM3 RPL4 CEP350 UBR2 ZNF557 CAMSAP2 CCAR1 SKIC3 MED23 UBR1 FBXO28 GDAP2 LIN7C TMTC3 WNK1 LEMD3 LMBRD2 ABCB7
FOXN2 ZNF234 TMEM107 LCA5 UBA6 SPICE1 ZNF426 DENND4C ZBTB41 STAG1 UBR5 CEP44 ZNF354C ATRX ATP11B VCAM1 DNAJC13 MAN1A2 TASOR STAT3 RBBP5 APC STYX TBC1D31 ZFP14
CDC27 RNGTT EXOC5 SMC6 SRFBP1 ZNF780A SETX FGD4 FSBP RPL17 ZNF568 TMC5 TBC1D12 UTP15 SCAF11 MYO9A DNAJC24 KIN ITGB8 BIRC6 MYNN JMY PLCB1 INTS8 CCDC186
RSPRY1 MACF1 RP11-176H8.1 TCEANC HEATR5B ZMYM1 LNPK AC073052.1 PIK3CA RPS6KC1 OSBPL8 ZHX1 NEK10 CEP192 INVS ZBED6 CEP290 ARFGEF1 TRPM7 PTAR1 ZNF221 PIK3C3 SRBD1 PDS5B ZNF570
NEMP2 VPS50 KIAA0825 SOCS4 NPHP3 ZRANB3 ZFX TTC21B RELCH STAM2 ARHGAP5 RBM41 ZC3H12C REEP3 ZNF250 AHCTF1 RANBP2 ZFP1 NUFIP2 PDZD8 RBMS3 SOS1 RLF DCAF10 SNX13
